# PCOLCE-AS1

Organism: Homo sapiens
Source: Enrichr library lncHUB lncRNA Co-Expression
Set type: genes whose expression correlates most with the named gene across public RNA-seq samples
Resource: https://amp.pharm.mssm.edu/lnchub/

Genes (100):
- ADAM12 (ADAM metallopeptidase domain 12)
- ADAMTS2 (ADAM metallopeptidase with thrombospondin type 1 motif 2)
- ADAMTS7 (ADAM metallopeptidase with thrombospondin type 1 motif 7)
- ADGRA2 (adhesion G protein-coupled receptor A2)
- BGN (biglycan)
- BMP1 (bone morphogenetic protein 1)
- BRF2 (BRF2 general transcription factor IIIB subunit)
- C1QTNF2 (C1q and TNF related 2)
- C1QTNF6 (C1q and TNF related 6)
- CALHM2 (calcium homeostasis modulator family member 2)
- CALU (calumenin)
- CCN4 (cellular communication network factor 4)
- CD248 (CD248 molecule)
- CD276 (CD276 molecule)
- CDH11 (cadherin 11)
- CERCAM (cerebral endothelial cell adhesion molecule)
- CHPF2 (chondroitin polymerizing factor 2)
- CHST14 (carbohydrate sulfotransferase 14)
- CKAP4 (cytoskeleton associated protein 4)
- CLMP (CXADR like cell adhesion molecule)
- CMTM3 (CKLF like MARVEL transmembrane domain containing 3)
- CNPY4 (canopy FGF signaling regulator 4)
- COL16A1 (collagen type XVI alpha 1 chain)
- COL1A1 (collagen type I alpha 1 chain)
- COL1A2 (collagen type I alpha 2 chain)
- COL3A1 (collagen type III alpha 1 chain)
- COL5A1 (collagen type V alpha 1 chain)
- COL5A2 (collagen type V alpha 2 chain)
- COL5A3 (collagen type V alpha 3 chain)
- COL6A1 (collagen type VI alpha 1 chain)
- COL6A2 (collagen type VI alpha 2 chain)
- COL6A3 (collagen type VI alpha 3 chain)
- COLEC12 (collectin subfamily member 12)
- COPZ2 (coat protein complex I subunit zeta 2)
- CPXM1 (carboxypeptidase X, M14 family member 1)
- CTHRC1 (collagen triple helix repeat containing 1)
- DCHS1 (dachsous cadherin-related 1)
- DCN (decorin)
- DDR2 (discoidin domain receptor tyrosine kinase 2)
- EFEMP2 (EGF-like fibulin extracellular matrix protein 2)
- ELN (elastin)
- EMILIN1 (elastin microfibril interfacer 1)
- FAM114A1 (family with sequence similarity 114 member A1)
- FAP (fibroblast activation protein alpha)
- FBN1 (fibrillin 1)
- FBXO24 (F-box protein 24)
- FKBP10 (FKBP prolyl isomerase 10)
- FKBP14 (FKBP prolyl isomerase 14)
- FKBP7 (FKBP prolyl isomerase 7)
- FLRT2 (fibronectin leucine rich transmembrane protein 2)
- FSTL1 (follistatin like 1)
- GLT8D2 (glycosyltransferase 8 domain containing 2)
- GPX7 (glutathione peroxidase 7)
- GPX8 (glutathione peroxidase 8 (putative))
- GXYLT2 (glucoside xylosyltransferase 2)
- HSPA12B (heat shock protein family A (Hsp70) member 12B)
- ISLR (immunoglobulin superfamily containing leucine rich repeat)
- ITGB5 (integrin subunit beta 5)
- JDP2 (Jun dimerization protein 2)
- KIRREL1 (kirre like nephrin family adhesion molecule 1)
- LAMA4 (laminin subunit alpha 4)
- LGALS1 (galectin 1)
- LOXL1 (lysyl oxidase like 1)
- LOXL2 (lysyl oxidase like 2)
- LRRC17 (leucine rich repeat containing 17)
- MARVELD1 (MARVEL domain containing 1)
- MFAP2 (microfibril associated protein 2)
- MMP14 (matrix metallopeptidase 14)
- MMP2 (matrix metallopeptidase 2)
- MRC2 (mannose receptor C-type 2)
- MXRA8 (matrix remodeling associated 8)
- OLFML1 (olfactomedin like 1)
- OLFML2B (olfactomedin like 2B)
- OLFML3 (olfactomedin like 3)
- OPN1SW (opsin 1, short wave sensitive)
- P3H1 (prolyl 3-hydroxylase 1)
- P3H3 (prolyl 3-hydroxylase 3)
- P4HA3 (prolyl 4-hydroxylase subunit alpha 3)
- PCDH18 (protocadherin 18)
- PCOLCE (procollagen C-endopeptidase enhancer)
- PDGFRB (platelet derived growth factor receptor beta)
- PLOD1 (procollagen-lysine,2-oxoglutarate 5-dioxygenase 1)
- PODNL1 (podocan like 1)
- POFUT2 (protein O-fucosyltransferase 2)
- PRRX1 (paired related homeobox 1)
- RAB3IL1 (RAB3A interacting protein like 1)
- RCN3 (reticulocalbin 3)
- S1PR2 (sphingosine-1-phosphate receptor 2)
- SCARF2 (scavenger receptor class F member 2)
- SERPINH1 (serpin family H member 1)
- SH3PXD2B (SH3 and PX domains 2B)
- SPARC (secreted protein acidic and cysteine rich)
- SRPX (sushi repeat containing protein X-linked)
- ST3GAL2 (ST3 beta-galactoside alpha-2,3-sialyltransferase 2)
- SYDE1 (synapse defective Rho GTPase activating protein 1)
- THBS2 (thrombospondin 2)
- TIMP2 (TIMP metallopeptidase inhibitor 2)
- TMEM119 (transmembrane protein 119)
- TWIST1 (twist family bHLH transcription factor 1)
- TWIST2 (twist family bHLH transcription factor 2)
